Organism: Homo sapiens
Source: Rat Genome Database disease ontology annotations
Evidence codes: EXP inferred from experiment; IAGP association of genotype and phenotype

Genes annotated directly (1):
- SCN1A (sodium voltage-gated channel alpha subunit 1): EXP from CTD; IAGP from ClinVar; IAGP from OMIM; 11 more

Disease: familial hemiplegic migraine 3
A familial hemiplegic migraine that has material basis in heterozygous mutation in SCN1A on 2q24.3.
Identifier: DOID:0111183
Synonyms: familial hemiplegic migraine, type 3; FHM3; MHP3
Parent terms: is a familial hemiplegic migraine
